# Foxm1 (forkhead box M1)

Organism: Mus musculus
Source: TFLink, small- and large-scale evidence

Targets (24):
- Axin2 (axin 2)
- Brip1 (BRCA1 interacting protein C-terminal helicase 1)
- Cdh1 (cadherin 1)
- Cdkn2a (cyclin dependent kinase inhibitor 2A)
- Ikbkb (inhibitor of kappaB kinase beta)
- Lama4 (laminin, alpha 4)
- Lif (leukemia inhibitory factor)
- Mbp (myelin basic protein)
- Myc (Myc proto-oncogene, bHLH transcription factor)
- Mycn (Mycn proto-oncogene, bHLH transcription factor)
- Nfkb2 (nuclear factor of kappa light polypeptide gene enhancer in B cells 2, p49/p100)
- Nr4a2 (nuclear receptor subfamily 4, group A, member 2)
- Pou5f1 (POU domain, class 5, transcription factor 1)
- Prrc2a (proline-rich coiled-coil 2A)
- Ptgs2 (prostaglandin-endoperoxide synthase 2)
- Pttg1 (pituitary tumor-transforming gene 1)
- Scgb1a1 (secretoglobin, family 1A, member 1)
- Sftpb (surfactant associated protein B)
- Sftpc (surfactant associated protein C)
- Snai1 (snail family zinc finger 1)
- Snai2 (snail family zinc finger 2)
- Socs3 (suppressor of cytokine signaling 3)
- Sox2 (SRY (sex determining region Y)-box 2)
- Stat3 (signal transducer and activator of transcription 3)
